GO term: outer dense fiber
Species: Rattus norvegicus
Database: Gene Ontology annotations
Description: A supramolecular fiber found in the flagella of mammalian sperm that surrounds the nine microtubule doublets. These dense fibers are stiff and noncontractile. In human, they consist of about 10 major and at least 15 minor proteins, where all major proteins are ODF1, ODF2 or ODF2-related proteins.
Identifier: GO:0001520
Synonyms: outer dense fibre
Parent terms: is a polymeric cytoskeletal fiber; part of sperm flagellum
Aspect: cellular component
Evidence codes: IBA biological aspect of ancestor; IDA direct assay; IEA electronic annotation; ISO sequence orthology; ISS sequence or structural similarity; TAS traceable author statement

Genes annotated directly (13):
- Ak1 (adenylate kinase 1): located in, ISO
- Cimap1a (ciliary microtubule associated protein 1A): is active in, IBA | located in, IEA; ISO
- Ctsh (cathepsin H): located in, IDA PMID:12838426
- Ddx6 (DEAD-box helicase 6): located in, IDA PMID:24141902
- Flacc1 (flagellum associated containing coiled-coil domains 1): located in, ISS; ISO
- Marcks (myristoylated alanine rich protein kinase C substrate): located in, IDA PMID:21764106
- Odf1 (outer dense fiber of sperm tails 1): is active in, ISO | located in, ISO
- Odf2 (outer dense fiber of sperm tails 2): located in, IDA PMID:9698445
- Odf4 (outer dense fiber of sperm tails 4): located in, ISO
- Pmfbp1 (polyamine modulated factor 1 binding protein 1): located in, TAS PMID:11774381
- Rsph1 (radial spoke head component 1): located in, IEA; ISO
- Tmem232 (transmembrane protein 232): is active in, IBA; ISO
- Txndc2 (thioredoxin domain containing 2): located in, IDA PMID:12149401
